positive regulation of cytoplasmic translational initiation (GO:1904690)
Mus musculus, miEAA, GO Annotations indirect mature

microRNAs (9):
- mmu-miR-207
- mmu-miR-3473c
- mmu-miR-362-5p
- mmu-miR-206-3p
- mmu-miR-3105-3p
- mmu-miR-17-5p
- mmu-miR-1192
- mmu-miR-495-3p
- mmu-miR-1a-3p
